rectum
Caenorhabditis elegans, Alliance of Genome Resources curated wild-type expression

The passageway in the hindgut between the posterior intestine, the rectal valve and the opening to the exterior.

Identifier: WBbt:0005773
Parent terms: is a Anatomy; part of alimentary system
Child terms with annotated genes: rectal valve cell (48); rectal gland cell (278); rectal epithelium (213); rectal muscle (21); proctodeum (10)
Further genes annotated only to more specific terms: 509

Genes expressed here (64):
- akt-2 (Serine/threonine-protein kinase akt-2): (Nematoda Life Stage, in situ reporter) PMID:9716402
- alg-1 (Protein argonaute-1): (Nematoda Life Stage, immunohistochemistry) PMID:22448270
- alg-2 (Protein argonaute-1): (Nematoda Life Stage, in situ reporter) PMID:22448270
- aqp-8 (Aquaporin-9): (Nematoda Life Stage, in situ reporter) PMID:23334498
- atf-6 (Transcription factor atf-6 homolog): (Nematoda Life Stage, in situ reporter) PMID:17244357
- bus-5 (dTDP-D-glucose 4,6-dehydratase): (Nematoda Life Stage, in situ reporter) PMID:36911920
- C34F6.10 (Fibronectin type-III domain-containing protein): (L1 larva Ce, in situ reporter) PMID:20226563
- che-14 (SSD domain-containing protein): (Nematoda Life Stage, in situ reporter) PMID:10996790
- cnnm-1 (Metal transporter cnnm-1): (Nematoda Life Stage, in situ reporter) PMID:27564576
- cnnm-3 (Metal transporter cnnm-3): (Nematoda Life Stage, in situ reporter) PMID:27564576
- dex-1 (Dendrite extension defective protein 1): (larva Ce, in situ reporter) PMID:30409789; (embryo Ce, in situ reporter) PMID:30409789
- dmd-6 (DM domain-containing protein): (Nematoda Life Stage, in situ reporter) PMID:23586691
- dmd-7 (DM domain-containing protein): (Nematoda Life Stage, in situ reporter) PMID:17244357
- dnj-27 (DnaJ homolog subfamily C member 10;Thioredoxin domain-containing protein): (Nematoda Life Stage, in situ reporter) PMID:23641861
- dpy-22 (Mediator of RNA polymerase II transcription subunit 12): (Nematoda Life Stage, in situ reporter) PMID:11997343
- dve-1 (Homeobox protein dve-1): (Nematoda Life Stage, in situ reporter) PMID:17244357
- egl-26 (Egg-laying defective protein 26): (Nematoda Life Stage, expression assay) PMID:18308937
- ets-4 (Transcription factor ets-4): (Nematoda Life Stage, in situ reporter) PMID:20862312
- famk-1 (Extracellular serine/threonine protein kinase CeFam20): (L4 larva Ce, in situ reporter) PMID:31541016
- ifa-1 (Intermediate filament protein A;Intermediate filament protein ifa-1): (Nematoda Life Stage, in situ reporter) PMID:11427699; (Nematoda Life Stage, in situ reporter) PMID:14529618
- ifa-4 (Intermediate filament protein ifa-4): (larva Ce, expression assay) PMID:29511101; (Nematoda Life Stage, in situ reporter) PMID:14529618
- ifb-1 (Intermediate filament protein ifb-1): (Nematoda Life Stage, in situ reporter) PMID:14529618; (Nematoda Life Stage, in situ reporter) PMID:11427699
- ins-1 (Insulin-like peptide INSL5): (Nematoda Life Stage, in situ reporter) PMID:23539137
- ins-10 (INSulin related): (Nematoda Life Stage, in situ reporter) PMID:23539137
- ins-11 (B-chain-like peptide): (Nematoda Life Stage, in situ reporter) PMID:23539137
- ins-12 (INSulin related): (Nematoda Life Stage, in situ reporter) PMID:23539137
- ins-13 (INSulin related): (Nematoda Life Stage, in situ reporter) PMID:23539137
- ins-15 (INSulin related): (Nematoda Life Stage, in situ reporter) PMID:23539137
- ins-17 (Insulin-like peptide 17): (Nematoda Life Stage, in situ reporter) PMID:23539137
- ins-22 (putative insulin-like peptide alpha-type 2): (Nematoda Life Stage, in situ reporter) PMID:23539137
- ins-3 (putative insulin-like peptide beta-type 3): (Nematoda Life Stage, in situ reporter) PMID:23539137
- ins-34 (INSulin related): (Nematoda Life Stage, in situ reporter) PMID:23539137
- ins-35 (INSulin related): (Nematoda Life Stage, in situ reporter) PMID:23539137
- ins-36 (INSulin related): (Nematoda Life Stage, in situ reporter) PMID:23539137
- ins-5 (Putative insulin-like peptide beta-type 6): (Nematoda Life Stage, in situ reporter) PMID:23539137
- ins-7 (Insulin-like peptide 7;putative insulin-like peptide beta-type 4): (Nematoda Life Stage, in situ reporter) PMID:23539137
- ins-8 (INSulin related): (Nematoda Life Stage, in situ reporter) PMID:23539137
- let-413 (PDZ domain-containing protein;Protein Scribble homolog let-413): (Nematoda Life Stage, immunohistochemistry) PMID:10878806
- let-7 (ncRNA): (Nematoda Life Stage, in situ reporter) PMID:18981266
- lim-7 (LIM/homeobox protein lim-7): (Nematoda Life Stage, in situ reporter) PMID:17244357
- lips-7 (LIPaSe related;Triacylglycerol lipase): (Nematoda Life Stage, in situ reporter) PMID:25456848
- mai-1 (ATPase inhibitor mai-1, mitochondrial): (Nematoda Life Stage, in situ reporter) PMID:28829773
- memo-1 (Protein MEMO1;Protein memo-1 homolog): (adult Ce, in situ reporter) PMID:28085666
- mnm-2 (Zinc finger protein mnm-2): (Nematoda Life Stage, in situ reporter) PMID:17916347
- mua-3 (Transmembrane cell adhesion receptor mua-3): (Nematoda Life Stage, immunohistochemistry) PMID:11470828
- nas-23 (Zinc metalloproteinase nas-23): (Nematoda Life Stage, in situ reporter) PMID:20109220
- nhr-41 (Nuclear Hormone Receptor family;Nuclear hormone receptor E75;Nuclear receptor): (Nematoda Life Stage, in situ reporter) PMID:17244357
- pat-12 (Protein pat-12): (Nematoda Life Stage, in situ reporter) PMID:21130760
- pha-4 (Defective pharyngeal development protein 4): (Nematoda Life Stage, immunohistochemistry) PMID:9649499; (larva Ce, in situ reporter) PMID:20174564
- pqn-57 (Prion-like-(Q/N-rich)-domain-bearing protein): (adult Ce, in situ reporter) PMID:25361578; (L4-adult lethargus Ce, in situ reporter) PMID:25361578
- ptr-4 (SSD domain-containing protein): (3-fold embryo Ce, expression assay) PMID:34740248; (fully-elongated embryo Ce, expression assay) PMID:34740248; 2 more
- ptr-8 (SSD domain-containing protein): (Nematoda Life Stage, in situ reporter) PMID:11997343
- rga-2 (Rho GTPase-activating protein 20): (Nematoda Life Stage, in situ reporter) PMID:17537791
- sem-4 (Spalt-like protein sem-4): (Nematoda Life Stage, expression assay) PMID:18308937
- trp-4 (Ion transport domain-containing protein): (Nematoda Life Stage, in situ reporter) PMID:33378642
- vha-1 (V-type proton ATPase 16 kDa proteolipid subunit c 1): (Nematoda Life Stage, in situ reporter) PMID:9305897
- vha-2 (V-type proton ATPase 16 kDa proteolipid subunit c 3): (Nematoda Life Stage, in situ reporter) PMID:9305897
- vha-4 (V-type proton ATPase 21 kDa proteolipid subunit c''): (Nematoda Life Stage, in situ reporter) PMID:9305897
- vha-5 (V-type proton ATPase 116 kDa subunit a 2): (Nematoda Life Stage, in situ reporter) PMID:17179093
- xrn-1 (5'-3' exoribonuclease 1): (Nematoda Life Stage, in situ reporter) PMID:14681585
- ZK899.2 (DUF7802 domain-containing protein): (Nematoda Life Stage, RNA in situ) PMID:7581456
- ztf-2 (Zinc finger protein ztf-2): (Nematoda Life Stage, in situ reporter) PMID:16777607
- ztf-3 (C2H2-type domain-containing protein): (Nematoda Life Stage, in situ reporter) PMID:16777607
- ztf-6 (Zinc finger protein ztf-6): (Nematoda Life Stage, in situ reporter) PMID:16777607
